Organism: Homo sapiens
Source: Human Reference Atlas ASCT+B tables
Organ: allen brain
References: Siletti, Kimberly et al. 2022. "Transcriptomic diversity of cell types across the adult human brain." bioRxiv. https://doi.org/10.1101/2022.10.12.511898; https://doi.org/10.1101/2022.10.12.511898

Gene markers (3):
- CTXND1 (cortexin domain containing 1)
- IQGAP2 (IQ motif containing GTPase activating protein 2)
- TAFA4 (TAFA chemokine like family member 4)

Cell type: MGE_260, allen brain
Located in: gray matter of forebrain
